Disease: autosomal recessive dyskeratosis congenita 5
Species: Drosophila melanogaster
Database: Alliance of Genome Resources disease annotations
Description: A dyskeratosis congenita that has material basis in an autosomal recessive mutation of the RTEL1 gene on chromosome 20q13.33.
Identifier: DOID:0070022
Synonyms: DKCB5
Parent terms: is a Autosomal Recessive Dyskeratosis Congenita
Evidence codes: IEA electronic annotation

Associated genes (1):
- Rtel1 (Regulator of telomere elongation helicase 1): implicated via orthology, IEA based on RTEL1 (Hsa)
